Kinase: SRPK3 (SRSF protein kinase 3)
Species: Homo sapiens
Database: KEA3, The Kinase Library library
Content: substrates predicted from peptide-array kinase motifs

Predicted substrates (671):
HR, SETD2, ARFIP1, PPP1R1C, FANCE, USP20, SMARCC2, PLEKHA4, PPIG, ASH1L, NR1D1, SRSF9, ANKRD17, GATA4, ADD3, KHNYN, ZNF646, USB1, PEG10, THOC2, BRPF3, IQCC, SCAF1, PABPC4, CAMSAP1,
TJP1, ANKRD6, COL17A1, SETD1A, ZNF532, HDAC5, PRRC2A, DENND4C, VPS13D, RBM14, SCNN1A, RIMS2, CARHSP1, NUP107, RLIM, NSMCE4A, BCL3, AKT1S1, CDKL5, NSD1, MMP14, RBM12, PREX1, ATOSB, RBM12B,
MIDEAS, RNF168, TNRC18, SHANK2, SETDB2, DLGAP4, HRH1, USP31, ZNF331, SACK1B, AMOTL2, RBL2, HNRNPK, HIVEP3, APC, SHKBP1, FLCN, CEP135, UBAC1, CENPA, RPGR, ARHGAP45, E4F1, AFF4, XKR4,
FOXK2, ZDHHC5, CHERP, SYN1, LYSMD3, GTSE1, DONSON, TJP2, RBM15B, ANK2, BUD13, TRIM37, IKZF3, GATA3, TASOR, SLC39A7, DCLK2, KDF1, HERC2, CDK11B, CELF1, AGAP3, DSP, MTCL2, SYDE1,
MFSD6, IRF2BP1, EHBP1L1, MAP2, SYNM, PABPC1, RIMBP2, PAGE2, PAN3, PPIL4, CHAF1B, GSE1, CCDC167, NINJ1, FOXO3, GLCCI1, NFATC4, CLINT1, ACIN1, TBX21, PROB1, PTPN1, ZFPM1, RBM39, MAST3,
ZZZ3, TBKBP1, MAP1S, PPME1, ZDHHC8, FLNA, KATNIP, EML1, RASAL2, PKN3, NCK2, RFTN1, HUWE1, PRPF38B, SLC9A1, MTCL1, PRAG1, NBEA, RARG, DOK7, ZFP91, YLPM1, LIMK1, ZC3H12A, NOXO1,
BSN, ARHGEF7, RPS6KB2, CWC22, CDCA2, HNRNPU, CEP170B, RIPK1, PCYT1A, NHS, HEXIM1, GRK3, MGA, SRSF2, RPS19, BOD1L1, CIT, CAMSAP2, SPTBN1, ZFHX3, CXCL16, PPP2R5D, HARS2, FIP1L1, SPEG,
NECTIN4, CACHD1, SLTM, CLK3, DES, RNF5, CEP295, SYNPO2, GEM, FOXO4, CLASP2, ITPKB, THRAP3, CHAMP1, CDK12, PARD3B, NOM1, NR2E3, FBRS, ZNF638, EZHIP, WNK1, PRM1, NLGN4X, CPAP,
SRRM2, SRRM1, EXOC3L2, SRRT, NACAD, MAP1A, CDK13, SCX, TNNI3, FHIP1B, PALMD, OBSCN, SHROOM1, MACF1, CENPI, AUTS2, PPP1R9B, PLEKHO1, EPRS1, SHANK3, LUC7L2, SRSF10, BCLAF3, SMYD3, MAGEA11,
CDK5RAP2, SUPT16H, PHC3, PPP1R1A, FAT4, MAFA, MKI67, CASKIN1, XIAP, IRF2BPL, NOP2, BCLAF1, GRAMD1B, MIER1, MAP7, EXOSC10, NLGN2, SCARF2, TNRC6A, SP110, KATNA1, DCLK1, CASC3, PRRC2C, CLK2,
SAFB, DUSP9, NAPRT, KIF1C, VCPIP1, FAM117B, KIFC2, CT83, PPP1R13L, ARHGAP23, PPP1R18, SH2B2, SOWAHB, DLC1, DST, BAHD1, P3H3, EPB41L4A, MAP3K2, EMD, PLK4, FAM111A, PROSER2, CSTPP1, KCNAB2,
RPS6KA4, SATB2, PTPRA, CACNA1H, MAP3K11, REV3L, TNFRSF1A, RASSF1, EPS8L1, DCLRE1C, GSS, SELENON, ZNF587, DERPC, GFAP, MLLT6, ZNF574, GTPBP4, PABPC1L2B, ANXA6, TRIM3, GCM1, IRS4, TXNRD3, FHOD1,
SON, SLC35G2, ZNF219, FBRSL1, PHF6, GON4L, ZNF318, ZSCAN29, DGAT1, TENT2, TRIM2, PPP1CA, DROSHA, RBM15, PML, TPR, PRDM2, MICAL1, EFCAB7, MYCBP2, MCM10, GAS2L1, SNRK, SMARCC1, PLEC,
CEP170, PABPC1L2A, MATR3, EOMES, ZC3H12C, TRA2B, BLTP3A, PGR, WAC, RLF, STYXL2, SPECC1, BICRA, TAOK1, SOBP, MZT2B, PTOV1, METTL14, NKAP, SIPA1L3, CDCA5, RUNX3, INPP5J, CGNL1, ZCCHC4,
SCG3, CDT1, IFT74, POLR2B, LIMK2, GMIP, CGAS, BAG3, SRGAP2, DLGAP1, MICALL2, ATXN7L2, ZNF106, GPA33, PTPRF, PHF3, BICDL1, USP36, FOXO1, FOXK1, TRPV6, KLF2, RPS6, PCF11, PIN1,
ZNF853, NCKAP5L, ZCCHC17, LIN37, NADK, ZBTB37, SRC, DCX, WNK4, PCNX3, RELL2, TRA2A, KAT5, LSM1, ESR1, FAM47A, CAVIN1, PCBP1, FAM117A, RGS14, MEF2D, ZC3H18, BAIAP2L2, NFATC1, ENOX2,
ABR, PHKA2, ZFYVE26, SIRT6, MYO1E, RBBP8NL, CRACD, RASIP1, CIRSR, YTHDC1, MIA3, SRSF7, PPM1H, ANKRD33B, ZC3H3, HMX3, PRDM1, AKAP17A, GJA1, MAPKAP1, CAMK4, KMT2A, MAST4, PPP1R35, SAAL1,
ABL2, FLII, BOP1, KCNH2, SNIP1, IKZF1, EP300, RFC1, BTBD10, ZFP36, ZBTB34, CLASP1, DDX23, TRIM33, PPHLN1, CDC42BPG, UBE4B, PPP1R13B, ATP2B1, FXR2, EXO1, PHKA1, MCRIP2, CCDC88A, SAE1,
HMBOX1, ULK1, TSC22D4, SLAIN2, KLF4, PNISR, MAST1, CHRM1, UBR5, MZT2A, ILDR1, RNF217, NRSN2, ABCB1, WDR4, APBA1, SYNPO2L, BTBD7, PLEKHA5, NCBP3, MTX1, RBM27, HNRNPUL1, CNOT2, HPS3,
PLEKHA6, KANK3, IRF2BP2, PPFIA1, DGKZ, ZC3HAV1, ZNF324, COL1A1, AKNA, DIDO1, MEF2C, NKX2-5, PLEKHG2, SLC38A12, HOXD9, ARID1A, GATA6, PHLDB1, LBR, FBXO42, BDP1, LMOD2, REXO1, USP35, WRNIP1,
SNPH, PITPNM2, MED9, ZC3H13, CEP164, MIA2, RGS3, ZNF316, PPP1R1B, PPP1CC, CPOX, HIVEP2, MYO1F, FXYD1, ARHGEF37, AEBP2, CHKB, LCA5, CTTNBP2, USP2, TJP3, RBM4, ERMP1, TAF3, RERE,
CUL9, SPEN, CREBZF, PRM2, KMT2B, MAGI1, ARHGAP21, VCL, SCAF11, IP6K1, TRPC6, MAGI3, ZRSR2, NUP93, NSRP1, RBM8A, KANK2, ITPRID2, PPIP5K2, UHRF1, SCRIB, INA, TERT, PIK3AP1, PCM1,
CDK11A, ACSS2, MNX1, AMPH, CARMIL2, SRSF3, NHSL3, ASCL2, BCR, RNPS1, AATF, KCNN2, ARGLU1, SHANK1, OIP5, CYS1, SACK1H, PDZD2, BAZ1B, BRAF, TBC1D2B, CCDC6, DMTN, DOCK6, CASTOR1,
EGFR, PHRF1, NOLC1, ROBO3, ZEB2, NCOA5, SLBP, SH2D4A, VTN, BCL7C, EFNB2, CARD11, ELL, AKAP13, RASAL3, GLYR1, CASKIN2, CASS4, REPIN1, SIPA1L2, CACNG2, ANKRD12, WIPF1, CLIC6, POLQ,
JADE3, MPRIP, GPRIN1, GPALPP1, TBCC, NFRKB, PRRC2B, CDC73, PALLD, SVIL, PHLPP1, DDIT4, SRSF4, GIGYF1, SP3, EI24, TBX2, MAP7D1, RBAK, CROCC, PTPN5, MISP3, GZF1, SNX11, TAF4,
SRSF6, RBBP6, PABPC3, AQP8, GIGYF2, CEP350, PGRMC1, CRTC1, MICAL3, RBM23, PRP4K, TRIOBP, PPARGC1A, DEF6, CHMP4C, PBRM1, HTT, GRK2, DSN1, TTN, RFC3, SYNPO, ARHGAP22, PPP1CB, BCORL1,
SRSF1, ATP8A1, DACT3, HIF1A, CD244, MTUS1, MAP2K1, PKMYT1, PLEKHN1, WIPF2, NCKAP5, PARD6B, HNRNPLL, ATN1, DNM3, RIN2, AHNAK, MAP3K1, KMT2E, NHSL1, KIF1B
